Disease: Adult attention deficit hyperactivity disorder
Species: Homo sapiens
Database: DisGeNET, all sources
UMLS: C0865424
Class: Mental or Behavioral Dysfunction

Score below 0.1, mostly text-mined (20):
- BDNF (brain derived neurotrophic factor)
- CDH13 (cadherin 13)
- DRD3 (dopamine receptor D3)
- DRD4 (dopamine receptor D4)
- DRD5 (dopamine receptor D5)
- HTR1A (5-hydroxytryptamine receptor 1A)
- KRT7 (keratin 7)
- SLC6A2 (solute carrier family 6 member 2)
- SLC6A3 (solute carrier family 6 member 3)
- SLC6A4 (solute carrier family 6 member 4)
- SNAP25 (synaptosome associated protein 25)
- TAL1 (TAL bHLH transcription factor 1, erythroid differentiation factor)
- SYN3 (synapsin III)
- LIN7A (lin-7 cell polarity scaffold A)
- ADIPOQ (adiponectin, C1Q and collagen domain containing)
- CLOCK (clock circadian regulator)
- ADGRL3 (adhesion G protein-coupled receptor L3)
- SCLY (selenocysteine lyase)
- TPH2 (tryptophan hydroxylase 2)
- DGKH (diacylglycerol kinase eta)
